Organism: Homo sapiens
Source: Enrichr library GeneSigDB
Set type: gene signatures transcribed from tables of published papers
Resource: https://pubmed.ncbi.nlm.nih.gov/22110038/

Genes (834):
AASDH, ABCB10, ABCC5, ABCG1, ABL2, ABRAXAS2, AC004687.1, AC005412.1, AC007436.2, AC007969.5, AC008038.1, AC008738.1, AC010619.1, AC010724.3, AC011247.2, AC011330.13, AC011737.2, AC011816.4, AC013461.1, AC016590.1, AC018462.3, AC019178.1, AC019201.1, AC055876.5, AC068134.10,
AC069360.1, AC073621.1, AC093376.3, AC093536.1, AC093799.2, AC098614.2, AC100786.1, AC136007.2, ACBD5, ACER3, ACTR1A, ACTR3, ADNP2, ADPRM, ADSS2, AGMAT, AGO3, AGPS, AGTRAP, AHCYL1, AKAP13, AKT1, AKT2, AL162151.1, AL662820.1,
AL844908.5, ALDH2, ALDH3B1, ALG13, ANKRD17, AOC2, APOBEC3C, APPL1, ARB2A, ARF1, ARFGAP2, ARHGEF2, ARID1A, ARIH1, ARIH2, ARPP19, ASB8, ASPHD2, ASXL1, ASXL2, ATF7IP, ATG5, ATL2, ATP11B, ATP6V1D,
ATP8B1, ATP8B2, ATXN1, AVIL, AZI2, B4GALT6, BACH2, BAX, BBX, BCL2L11, BCLAF1, BICD2, BICRAL, BLM, BLOC1S6, BLTP1, BROX, BRWD3, BSG, BUD13, C14ORF181, C19orf12, C1orf162, C2orf68, C3AR1,
C3orf62, CACNA1A, CALR, CAMK1D, CAMKK2, CAPZA2, CBFA2T2, CBX6, CCAR2, CCDC125, CCDC88C, CCND3, CCZ1B, CD27, CD44, CD47, CD48, CD53, CD58, CDADC1, CDC123, CDC42SE2, CDC5L, CDK12, CELF2,
CENATAC, CENPU, CEP57, CERT1, CHD2, CHD9, CHMP3, CHST11, CHST2, CHTOP, CIAO1, CITED2, CKLF, CMTM2, COL18A1, COQ2, CPNE3, CRTAP, CSDE1, CSNK1A1, CSTF2T, CSTF3, CTC-428G20.6, CTD-2120M21.1, CTD-2287O16.1,
CTDSP2, CTSB, CTSC, CTSD, CUL4A, CXCL6, CXCL8, CYB561D1, CYB5A, CYBB, CYP1B1, CYTIP, DCAF10, DCUN1D1, DDX19A, DEDD2, DENND10, DESI2, DGKA, DHFR, DHX36, DIABLO, DIAPH2, DIDO1, DIS3,
DLEU2L, DMAC1, DNAJB14, DNAJC7, DPF2, DPH5, DPYD, DTX4, DYNLL2, EDEM3, EDF1, EEF1B2, EEIG1, EFHC1, EIF2S1, EIF2S3, EIF4A2, EIF4G1, EIF5, EIF5AL1, EIF5B, ELF1, ELL, ELOVL5, EMB,
EMD, ENGASE, ENPP4, ENSA, EOLA2, EPB41L4A-AS1, EPC1, EPM2AIP1, EPOR, EPS15L1, ERAP1, ERGIC1, ERGIC2, ESF1, EWSR1, FAM107B, FAM120A, FAM120AOS, FAM174A, FAM190, FAM220A, FAM221A, FAM30A, FAR1, FAU,
FBL, FBXO22, FBXO9, FBXW5, FCER1G, FCGR2B, FCMR, FCRL2, FCRLA, FGFR1OP2, FKBP15, FLNA, FLVCR1, FMNL1, FNIP1, FNTB, FOLR1, FOXN2, FRMD4B, FUNDC1, FXR1, FYB1, FZD9, G2E3, GABARAPL1,
GALNT1, GANAB, GARRE1, GART, GAS5, GAS7, GATAD2A, GATD3, GBE1, GCLM, GGA2, GLIPR1, GLMN, GLUD1, GLYR1, GNAS, GNB1, GNG7, GOLIM4, GOSR1, GPBP1, GPR18, GRIPAP1, GRK3, GSDMD,
GZMH, GZMK, H1-10, H1-2, H2AC6, H2BC21, H3-3B, H4C8, HAVCR2, HCFC2, HCG18, HCG27, HIF1AN, HIPK2, HIVEP2, HMGN4, HNRNPL, HNRNPM, HSP90AA1, HSP90B1, HSPA13, HYPK, IDS, IER3IP1, IFNAR2,
IFNGR1, IFT20, IKBIP, IKZF1, IL15, IL1A, IMPACT, INHBC, INO80D, INPP5A, INPP5F, IP6K2, IQGAP1, IRAK3, IREB2, IRF2BP2, IRF8, ISG20, ITGB2, ITPKB, JAZF1, KATNBL1, KBTBD6, KCMF1, KCTD12,
KHDRBS1, KLF2, KLHDC3, KLHL24, KLHL6, KLHL7, KLHL9, KMT2C, KMT5B, KPNA3, KPNB1, KTN1, KYNU, LACTB2, LAIR1, LBH, LDHA, LDLRAD3, LEPROTL1, LGALS3, LILRA2, LILRB1, LIN7C, LNPEP, LNPK,
LONRF3, LPGAT1, LPXN, LRRC57, LRRFIP1, LSM12, LTB, LYPLA1, LYRM9, LYST, MACROH2A1, MAGT1, MAL, MAML2, MAN2A1, MAP3K13, MAP3K2, MAP3K7CL, MAPK14, MARCHF1, MARCKS, MARS1, MASP2, MBD4, MBNL1,
MCTP2, MDM4, MED14, MED19, METTL4, MEX3C, MFF, MLH3, MLX, MLXIP, MOB1A, MPZL1, MPZL3, MR1, MRPS10, MRPS14, MRPS25, MRPS30, MRPS6, MS4A14, MS4A3, MS4A4A, MTCH1, MTDH, MTERF4,
MTHFS, NAA10, NBN, NBPF10, NBPF11, NCKAP1L, NCOA4, NDUFS1, NELL2, NEMF, NFATC1, NFKBIZ, NFYA, NINJ1, NISCH, NKG7, NKTR, NMD3, NMT2, NNT, NOL9, NOP53, NOSIP, NQO2, NRIP1,
NSD3, NUCKS1, NUDT5, NXT2, OCIAD2, OFD1, OGA, OGT, OSBPL2, OSER1, OST4, OTUD6B, OXR1, P2RX5, P4HB, PABPN1, PARP4P2, PCMTD1, PCNA, PDAP1, PDCD4, PDE7A, PDIA3, PDLIM5, PEX16,
PHACTR2, PHAX, PHC3, PHF1, PHF20, PHF3, PIAS1, PIGL, PIK3R1, PITPNC1, PKM, PLA2G4A, PLA2G4B, PLSCR1, PM20D2, PML, PNISR, POLR2M, PPHLN1, PPIF, PPP2CA, PPP2R5C, PPTC7, PRDX3, PREP,
PRF1, PRKAR1A, PRMT2, PRNP, PRPF3, PRPF40A, PRPS2, PRPSAP2, PRUNE1, PSENEN, PSMB8-AS1, PSME4, PTCD3, PTGER2, PTP4A2, PTPN22, PTPRC, PTPRE, PUM1, QRSL1, RAB10, RAB14, RAB27A, RABGAP1L, RAD21,
RAD23B, RAD50, RALGPS2, RAP2A, RASA2, RASEF, RASGRF2, RASGRP2, RBM12B, RBM33, RBM4, RBMS1, RECQL, RERE, RFXANK, RHBDD1, RHOH, RHOQP3, RIF1, RIGI, RING1, RIOK3, RIPK1, RIPK2, RMDN1,
RNF216, RNH1, RNPC3, RO60, RP11-108M9.4, RP11-110C15.4, RP11-159C21.4, RP11-175B9.3, RP11-179A9.1, RP11-212P7.1, RP11-262H14.1, RP11-266J6.1, RP11-277L2.3, RP11-285F7.2, RP11-313D6.4, RP11-332O19.4, RP11-365D23.1, RP11-3P17.3, RP11-425L10.1, RP11-464D20.2, RP11-466H18.1, RP11-641D5.1, RP11-678B3.2, RP11-67F24.1, RP11-738E22.2,
RP11-848D3.1, RP11-884K10.5, RP11-889L3.1, RP11-944L7.2, RP3-477M7.2, RP4-595K12.1, RP5-1068H6.3, RP5-1092A11.4, RP5-874C20.3, RPA1, RPGRIP1, RPL10AP6, RPL13, RPL13AP5, RPL18AP3, RPL24, RPL24P4, RPL28, RPL34, RPL35, RPL35A, RPL36, RPL37, RPL37A, RPL9P7,
RPLP2, RPS16, RPS18, RPS20, RPS21, RPS24, RPS3, RPS4X, RPS5, RPS6, RPS6KA5, RPS6KC1, RPS7, RSBN1, RSF1, RUBCNL, RUNX3, SAE1, SAFB, SAMD4B, SAMHD1, SAP30, SAP30BP, SARNP, SART1,
SART3, SATB1, SCAF11, SCAMP1, SCAMP2, SCAP, SCARB2, SCFD2, SCP2, SDE2, SDF4, SDHC, SEC24A, SECISBP2, SENP1, SEPTIN2, SEPTIN6, SERBP1, SERINC3, SERINC4, SERTAD2, SESTD1, SF3A1, SF3B1, SFI1,
SGK1, SGMS2, SH2D1A, SIAH1, SIK3, SIN3A, SKAP1, SKI, SLC16A6, SLC1A4, SLC25A13, SLC25A36, SLC25A37, SLC25A40, SLC26A2, SLC44A1, SLC7A6, SMAD5, SMAD7, SMARCA2, SMARCC1, SMARCC2, SMC3, SMG1, SNHG8,
SNN, SNOMBII-202, SNORA50A, SNORA7, SNORA70, SNORD22, SNORD33, SNORD35, SNORD36, SNORD50, SNORD60, SNORD81, SNOU13, SNOU83B, SNRNP200, SNRNP48, SNTB2, SNX13, SNX16, SOCS2, SOS1, SP110, SPATA2, SPATA2L, SPI1,
SPIN4, SRP19, SRP72, SRSF11, SRSF4, SRSF6, SRSF8, SS18L2, SSH1, SSR4, SSU72, SSX2IP, ST3GAL1, ST8SIA4, STAT3, STK4, STRBP, STRN, STRN3, STX17, STX7, STXBP3, SUGT1, SUPT20H, SURF1,
SUZ12, SVIL, SYNCRIP, SYS1, TAF15, TAGAP, TBC1D8, TBL1XR1, TBP, TCF7L2, TEFM, TENT4A, TGFB1, TGFBR2, TGOLN2, THAP6, THUMPD3, TIPRL, TLE4, TM2D3, TM9SF4, TMC8, TMCC3, TMED5, TMED7,
TMED8, TMEM106B, TMEM107, RP4-622L5.2, TMEM243, TMEM254, TMEM268, TMEM33, TMEM41B, TMEM63A, TMOD3, TMPO, TMX1, TNFAIP2, TNFSF13, TNKS, TNKS2, TNNI3K, TNPO1, TNPO3, TNRC6B, TOB1, TOP1, TOX4, TPM4,
TPP1, TRAF5, TRAF7, TRAK2, TRAPPC2, TRIM38, TRIM56, TSNAX, TSPAN3, TSPAN31, TSR3, TTC17, TTC33, TTF1, TUBB4B, TUBD1, TUBGCP3, TUG1, TYMS, U47924.7, U6, U7, UACA, UBA52, UBA6,
UBE2B, UBE2W, UBQLN2, UBXN4, UBXN7, UGCG, UHMK1, USP1, USP16, USP36, USP42, USP47, USP7, UST, VAMP1, VASP, VTA1, VWA8, WASHC4, WDR20, WDR33, WDR41, WIPF2, XRCC4, YEATS4,
YLPM1, YWHAE, YY1, ZC3H6, ZC3H7A, ZDHHC5, ZER1, ZFAND2A, ZFAND3, ZFAS1, ZFYVE16, ZMAT3, ZNF133, ZNF148, ZNF274, ZNF283, ZNF319, ZNF398, ZNF431, ZNF487, ZNF493, ZNF506, ZNF544, ZNF562, ZNF638,
ZNF641, ZNF763, ZNF767P, ZNF780B, ZNF791, ZNF879, ZNF90, ZSCAN16, ZYG11B

Gene list: 16740760-TableS1
Study: PMID:16740760
